microRNA set: GO0016922 ligand dependent nuclear receptor binding
Species: Homo sapiens
Database: miEAA, miRWalk GO mature

microRNAs (62):
hsa-let-7a-5p, hsa-let-7b-5p, hsa-let-7d-5p, hsa-let-7e-5p, hsa-miR-1-3p, hsa-miR-101-3p, hsa-miR-103a-3p, hsa-miR-10a-5p, hsa-miR-1180-3p, hsa-miR-125b-5p, hsa-miR-1260b, hsa-miR-137-3p, hsa-miR-148b-3p, hsa-miR-149-5p, hsa-miR-155-5p, hsa-miR-17-5p, hsa-miR-181a-2-3p, hsa-miR-181a-5p, hsa-miR-186-5p, hsa-miR-18a-3p, hsa-miR-18a-5p, hsa-miR-192-5p, hsa-miR-193b-3p, hsa-miR-19b-3p, hsa-miR-205-5p,
hsa-miR-20a-5p, hsa-miR-21-5p, hsa-miR-215-5p, hsa-miR-221-3p, hsa-miR-224-5p, hsa-miR-23a-3p, hsa-miR-23b-3p, hsa-miR-26b-5p, hsa-miR-27b-3p, hsa-miR-296-3p, hsa-miR-29b-3p, hsa-miR-30a-5p, hsa-miR-30b-5p, hsa-miR-30c-5p, hsa-miR-324-3p, hsa-miR-328-3p, hsa-miR-331-3p, hsa-miR-335-5p, hsa-miR-33a-5p, hsa-miR-361-5p, hsa-miR-378a-5p, hsa-miR-421, hsa-miR-423-5p, hsa-miR-425-3p, hsa-miR-425-5p,
hsa-miR-484, hsa-miR-590-3p, hsa-miR-615-3p, hsa-miR-671-5p, hsa-miR-744-5p, hsa-miR-760, hsa-miR-877-3p, hsa-miR-877-5p, hsa-miR-92a-3p, hsa-miR-93-5p, hsa-miR-96-5p, hsa-miR-98-5p
